Organism: Homo sapiens
Source: Harmonizome dataset GeneSigDB Published Gene Signatures
Set type: PubMedID
Association: gene-PubMedID associations by PubMedID of publication reporting gene signature
Measurement: association by data aggregation

Genes (19):
ACACA, ANK3, CRYBB1, DDX31, DEPTOR, DKC1, FABP5P11, FGFR3, MYC, NOP16, PGK1, POU2AF1, RRP1, RRP12, SLC25A10, SORD, SRSF7, TNFRSF17, UCK2

Gene set: 19555670-Table2b
Study: PMID:19555670
Link: http://genesigdb.org/genesigdb/signaturedetail.jsp?signatureId=19555670-Table2b
